GO term: response to methylglyoxal
Species: Candida parapsilosis CDC317
Database: Gene Ontology annotations
Description: Any process that results in a change in state or activity of a cell or an organism (in terms of movement, secretion, enzyme production, gene expression, etc.) as a result of a methylglyoxal stimulus. Methylglyoxal is a 2-oxoaldehyde derived from propanal.
Identifier: GO:0051595
Synonyms: response to pyruvaldehyde
Parent terms: is a response to ketone
Aspect: biological process
Evidence codes: IEA electronic annotation

Genes annotated directly (1):
- MRR1 (Mrr1p): acts upstream of or within, IEA
